GO term: G2/M transition of mitotic cell cycle
Species: Xenopus laevis
Database: Gene Ontology annotations
Description: The mitotic cell cycle transition by which a cell in G2 commits to M phase. The process begins when the kinase activity of M cyclin/CDK complex reaches a threshold high enough for the cell cycle to proceed. This is accomplished by activating a positive feedback loop that results in the accumulation of unphosphorylated and active M cyclin/CDK complex.
Identifier: GO:0000086
Synonyms: mitotic G2/M transition
Parent terms: is a mitotic cell cycle phase transition; is a cell cycle G2/M phase transition
Aspect: biological process
Evidence codes: IDA direct assay; IEA electronic annotation; IMP mutant phenotype; ISS sequence or structural similarity; TAS traceable author statement

Genes annotated directly (6):
- foxm1.S (forkhead box M1 S homeolog): acts upstream of or within, IEA
- arpp19.L (cAMP regulated phosphoprotein 19kDa L homeolog): acts upstream of or within, IDA PMID:21164013; IDA PMID:21164014
- mastl.L (microtubule associated serine/threonine kinase like L homeolog): acts upstream of or within, IMP PMID:16600872; IMP PMID:19680222; IMP PMID:21164013; IMP PMID:21164014
- stk10.S (serine/threonine kinase 10 S homeolog): acts upstream of or within, TAS PMID:9831560
- ensa.S (endosulfine alpha S homeolog): acts upstream of or within, IDA PMID:21164013; IDA PMID:21164014
- plk1.S (polo like kinase 1 S homeolog): acts upstream of or within, TAS PMID:9831560; ISS

Genes annotated directly: acts upstream of or within, ISS (6):
cdk1.S cdk14.L arpp19.S cdk1.L fbxl15.L ccna2.S
